Organism: Mus musculus
Source: Mouse Genome Informatics, Mammalian Phenotype annotations of single-gene genotypes

Genes whose perturbation gives this phenotype (2):
- Casp9 (caspase 9): Casp9<tm1Flv>/Casp9<tm1Flv> PMID:9708735
- Tet1 (tet methylcytosine dioxygenase 1): Tet1<tuft>/Tet1<tuft> PMID:22246904

Further genes annotated to more specific terms (2):
- Cdon (cell adhesion associated, oncogene regulated)
- Elp1 (elongator complex protein 1)

Phenotype: abnormal lamina terminalis morphology
any structural anomaly of the anterior-most (rostral) portion of the wall of the neural tube, formed by closure of the anterior neuropore; the median strip of the anterior wall of the prosencephalon, which persists in a relatively unchanged state as the cerebral hemispheres grow out forward beyond the original anterior end of the prosencephalon; in the developed brain, the lamina terminalis remains as the thin rostral wall of the third ventricle, stretching from the bases of the major cerebral commissures (the anterior commissure, the commissure of the fornix, and the rostrum of the corpus callosum) to the dorsal surface of the optic chiasm
Identifier: MP:0012540
Synonyms: abnormal lamina cinerea morphology; abnormal lamina terminalis of cerebrum morphology; abnormal terminal plate morphology; abnormal velum terminale morphology
Parent terms: is a abnormal neural tube morphology
Child terms with annotated genes: absent lamina terminalis (2)
